Organism: Homo sapiens
Source: Harmonizome dataset DISEASES Text-mining Gene-Disease Association Evidence Scores
Set type: disease
Association: gene-disease associations from automated text-mining of biomedical literature
Measurement: association by text-mining

Genes (1913):
GOT1, ALB, GOT2, ALPP, ALPG, ALPL, F2, AFP, HBE1, GGT1, ATP7B, ATP7A, IFNA1, ABCB11, CP, IFNL3, CD4, CYP2E1, ABCB4, GGT2P, IFNA2, TNF, HFE, RAF1, TF,
KRAS, NR1H4, CD79A, FTH1, FTL, INS, ATP8B1, SLC10A1, SOS1, GCG, F8, TGFB1, FBL, BCHE, REN, SERPINC1, CCK, DNAH8, FBLL1, IL6, SLC25A13, F3, SERPINA1, SST, ABCC2,
SOD2, PNPLA3, SEPSECS, CD81, NPPA, HLA-C, CYP7A1, F5, CRP, CAT, GLUL, TIMP1, TTR, GSTA1, PCNA, GPX1, GSTA4, GAL, GSTA2, GSTA3, GPX5, GPX4, SP100, MARS1, HP,
ATOX1, KRT18, HPR, HLA-A, LCAT, AVP, HAMP, ASGR1, ASGR2, IL10, PDGFB, IGF1, CYP3A4, IL1B, FN1, FASLG, ABCC3, ABCC4, TLR4, F7, FGL2, OGDH, CYP1A2, CABIN1, SLCO1C1,
LEP, SLCO1B1, REXO1L1P, KRT7, CYP2B6, SLCO4A1, THPO, ADH1B, FAH, TP53, GPC3, NT5E, RELT, CYP2D6, ICAM1, GDA, ADH4, NR1I2, NOS3, IL2, F9, PPIG, ALDH2, KRT19, VPS33B,
PROS1, EDN1, CXCL10, CASP3, PIGA, EVL, LAP3, CYP2D7, FECH, MMP2, NR1I3, CCL4, GPT, HMOX1, PLG, CLTC, STAT3, DECR1, SORD, GUSB, ATP12A, ATP4A, COMMD1, LBP, GPBAR1,
GPR148, KRT8, PTH, STAT1, NCAM1, CCN2, CCL2, CLEC2B, PTGS2, TLR3, GAST, CLEC3A, ELANE, FOXP3, SLC10A2, PPARG, CXCL8, ERAS, IFNB1, IL2RA, CCR5, UGT1A1, OTC, JAG1, DLAT,
APOA1, SERPINB1, CLEC10A, CLDN1, NR0B2, PPARA, HLA-B, SHBG, GC, SERPINF2, AKT1, VWF, SREBF1, ABHD14A, SERPINA7, CARTPT, UGT1A5, MAT1A, CD34, OCLN, APOB, MX1, CDSN, POMC, IGFBP3,
MMP9, IFNA21, ACE, IFNA17, MET, JUN, JAK2, AQP2, CD1D, CFTR, PKHD1, B2M, UGT1A7, UROD, MPO, CLDN7, CTLA4, TNFRSF1B, CYP2C9, CYP2A6, CD68, CNR1, G6PD, UGT1A4, GNMT,
TNFRSF1A, BAX, GSR, HLA-DRB1, BGLAP, TRH, UGT1A9, MGAM, TNFSF10, LYZ, UGT1A6, ALPI, UGT1A3, TIMP2, IFNAR2, TSPO, PDHX, ASS1, TFR2, ITPA, ACTA1, ADA, SLC40A1, PRF1, UGT1A10,
DNTT, B3GAT1, TMBIM4, SMAD3, FASN, ERVW-1, GPT2, CST3, NOS2, GRB2, PLAT, LPA, TLR2, BAAT, SPP1, SMAD2, UGT1A8, ACP3, CXCL9, VIPAS39, AKR1C2, LTF, SLCO1B3, ENAM, THBD,
ABO, IL18, CXCR3, F12, DPP4, CYP2C19, GLS, MTOR, AHSG, UTP4, CDIPT, ELOVL6, OPTN, MTTP, CASP8, ACTG1, BOC, IFNL1, RETN, IL4, SLC35A2, PPP1R12A, VCAM1, HSD3B7, BCS1L,
ISG20, APOE, B3GAT2, HADHA, PLAU, DDX19B, IGF2, SCTR, CDKN2A, AKR1B1, ITGAM, EDNRA, CSN1S1, CD69, AVPR2, IFNL2, VEGFA, TJP1, PER1, SOCS3, MMP1, PER2, GAPDH, CD86, CDH1,
HBA2, ACTB, ADH1A, IGFBP1, CD40LG, GOLPH3, AOC3, TFRC, KLRK1, NPR1, HNF1A, SERPINE1, GZMB, GUCY2C, ENPP2, OR4F29, LCK, MTHFR, HRAS, MAT2A, DGUOK, RXRA, IFNAR1, PYGL, ABCG8,
LBR, SHC3, VDR, RIGI, GSTT1, ADRA1D, PYGB, KNG1, GLB1, G6PC1, CALCA, NAT2, PTPRE, GSTT4, HJV, SLC50A1, PYGM, RBP4, CD44, SLC4A2, DHRS9, CD19, UTS2, MYD88, GLS2,
IDH3G, SERPINA6, NPC1, SLITRK1, STAT2, TRIM37, CCL3, BHMT, ABCG5, SRY, SAG, GSTM1, CD40, BMAL2, NELFCD, HGF, GSS, ATP8B3, GBE1, C3, MAPK8, HAL, HLA-DRB4, BCL2L1, SCARB1,
CCND1, HBA1, PRRC2A, MPIG6B, SLC22A7, NAAA, GHR, LDLR, TES, CASR, SLCO1A2, ALLC, HNF4A, CAV1, HMGB1, TALDO1, IL7R, HLA-E, UGP2, AGL, IL1A, CX3CL1, CDKN1A, IRF3, GSTM2,
PROM1, CCR2, NFKBIA, RAB3D, CD80, IL17A, MLN, SELE, HSF4, AIRE, SMUG1, HSPA4, PHKG2, ABCB1, ASPH, HSPG2, NISCH, NOTCH1, GSTP1, APOA2, IDH3A, HPX, KIR2DL3, IL22, SOCS1,
ISG15, TLR9, PLA2G1B, USP18, MDH2, RNASE2CP, IFNG, RNASEH2A, TLR7, CCL5, IDH3B, SULT2A1, MPL, UGT2B4, MLX, MDH1, PKM, CPB1, TERT, PHKA2, CHGA, AQP8, DBI, ITGA2, PRTN3,
SH2D1A, ASL, APOH, CELA3B, GCLC, PIDD1, EPCAM, LCN2, MAVS, AZIN1, TXN, LPL, IRF7, MMP13, EDNRB, MUC5B, ALAD, LSM14A, ALAS2, CD163, ALDOB, CELA1, ADM, MICA, CYB5A,
GFER, TBXAS1, CXCR6, SMPD1, GCH1, CYP8B1, FGD1, SLC51A, TAC1, FLNA, APLNR, SLC22A8, ZNF267, HLA-DQA1, STAT4, BPI, FOS, TNFRSF21, SLC27A5, MUC6, KLRB1, SERPIND1, MMUT, ABCG2, HLA-DPA1,
ATP8B2, PPIA, CCL13, ESD, HNF1B, SLC6A7, IL1RN, MADCAM1, PKLR, PER3, EGFR, SPINK1, PTGIR, OAS2, LRSAM1, MRPS7, MGP, HLA-DPB1, CALM1, CARD17P, ESR1, LGALS3, SLC51B, SLCO2B1, INSR,
SMAD7, CD38, APEH, CALM3, CALM2, FBXL20, PRL, SCD, KLKB1, AKR1D1, FST, COL1A2, CD5, PHKB, NRAS, ARG1, ADIPOR2, S100A4, IDH2, SOBP, SLC6A6, LAMP1, NTSR1, AHR, FTCD,
VIP, PPP2R3B, PRLR, PML, CXCL11, NCR1, PGF, LGALS3BP, AHCY, HRH2, CCR1, PPT1, COG2, EXTL3, AGT, MMP3, KRT20, NOS1, APOC3, FGF19, KHDRBS3, IL12RB2, DMRTA1, LIPC, IRF6,
WAPL, CLEC4M, CISH, CSF2, KCTD9, IRF1, POLG, SEBOX, GALT, ABHD5, LECT2, UCP2, TPMT, RASSF1, RAG2, PON1, ALAS1, TRMU, AQP1, LEPR, APOBEC3G, KLRC1, GJB6, ADAMTS13, MBL2,
ANXA5, GHRL, THY1, RNASEL, FABP3, SELP, CXCL16, CYP1A1, LMBRD1, CD58, SH2D3A, CR1, NR1H3, PRKCSH, NFE2L2, IGFBP2, OR10K2, SERPINB3, GAD2, CENPB, TCN1, A2M, HSPD1, CD209, TGFBR2,
NR0B1, KIR2DL1, HMGCR, NPC2, IRF9, DBH, CEACAM1, DLL1, PRSS1, PPY, CA3, FADD, RBP1, CPB2, TJP2, LTA, RGMB, HPN, CX3CR1, MUCL1, BCL2, SLC1A2, LGALS9, SPIB, IFNE,
PARP1, MUC1, NR3C1, CYGB, ZHX2, IL31RA, EDA, ZSCAN32, GGT7, CD99, MMP7, TNPO3, CA2, MMP14, RAB11A, MUC2, C4A, CTSB, CFH, CCL15, ENO1, SLC25A37, SLC23A1, CTSD, PRMT1,
LOX, CYP27A1, SREBF2, SYP, CXCL12, HGFAC, SIRT1, DNMT3B, SMAD4, HAVCR1, CAND2, HINT1, TFPI, SCO1, SRC, SRCIN1, EPO, EPHX1, GH1, HLA-DRB5, PDIA4, CFP, FBP1, GOT1L1, IRS1,
CCL25, SP140, MIF, ONECUT1, NAMPT, HAND1, GPI, NTS, ABCB6, EDN3, MLXIPL, PPBP, CBS, ECHS1, IVD, XBP1, ABCC1, RGN, PTEN, TBP, FABP6, COX17, CXXC5, TNC, SPINT1,
SLC25A1, TKT, EGR1, EIF2AK3, ENO2, COPB1, AGXT, NOL11, CD1C, CS, HIF1A, WEE1, DCP1A, TYK2, BCAP31, OR10T2, CUTA, IL11, STXBP5L, ESM1, LY96, MPV17, HSP90AA1, TGM4, MIR21,
CTSC, KLF6, NPS, PIK3C2A, COL1A1, CES1, RHBDD3, PRRT3, ATF6, NPPC, FGF2, REL, CLEC4G, MIR221, PANK1, SERPINA13P, BSG, CREM, IL33, LARS1, CALR, CTNNB1, NCALD, FADS2, ANGPT2,
HIVEP1, CFD, RNGTT, SELL, AAAS, AASS, CCR7, GALK1, ADAR, BLVRB, IDO1, ANPEP, HMGA2, NSD2, HOPX, NOD2, OASL, IMMT, MAOA, SLC22A1, FGF1, DRD2, MCM8, ACE2, SERPINA5,
CD83, ZBTB12, CCL20, LIG3, KMT2A, DLD, EFCAB5, ADAM32, NPC1L1, CPOX, S100A9, CLDN12, NDUFA9, CPT1A, CTSG, BIRC5, EIF2S1, HK1, MKI67, TPRG1L, HBB, DDX5, GZMA, MSTN, SLC39A14,
GET4, TRAC, FICD, BORA, SAA1, MIR223, LCT, SLC11A2, PNMT, GRHL1, ALK, CDX2, ADIPOR1, SNRNP40, CTRL, JAK1, MMD, CD276, SEPTIN2, VIM, IRF5, CFC1, MAPK3, PLIN2, IFNGR1,
TAT, OR10K1, LRCH4, HEPH, BLVRA, CD59, CPS1, ACACA, HMBS, SLC45A2, APC2, CASP9, TBX21, TG, IGLV2-8, ITGA4, AEN, TLR1, PEMT, POLI, ADH7, DHX9, CPD, KDR, DPP9,
SARNP, RIPK1, ASRGL1, IFI27, F10, F13A1, P4HTM, TCN2, GYPA, NPY, CDO1, PON3, NDUFS3, SPAG11A, HBD, KEL, LMNB1, HLA-DQB1, MSN, IFNA4, JMJD6, TTPA, LSM5, LDHA, NDUFS4,
DYNLT1, GNLY, STAB2, POR, FUT2, ERBB2, PLIN3, SERPINH1, IP6K1, DNA2, PRAMEF20, UGT3A1, CD82, UGT2A3, HEXD, AR, HES1, NOTCH2, CD5L, ANGPT1, TRIM21, MAPK1, NOTCH2NLA, TM6SF2, CNR2,
LRRC38, DAXX, FDPS, HLA-DQB3, DLEC1, CYS1, SP1, PNP, MATN2, CSF3, DPP8, ADGRL4, FUT3, MGAT3, ACHE, XDH, TMEM50A, OAT, GPR173, EXOC3L4, IFIT1, IL23A, PLA2G12B, NFIA, CD27,
AQP3, TARM1, IL21, SULT1E1, STAT6, PGRMC1, HPD, ACOT13, PSMD10, PDCD1, CYP7B1, MASP1, SPAG11B, ITGAL, LPCAT3, DLK1, OR6B2, MAPT, DGAT2, PPIF, PSMA1, VPS18, IFITM3, LMNB2, ARSA,
PDCD1LG2, PEPD, NFIB, ANXA2, SLC25A20, THBS1, SCAF1, IL3, PREP, SKIC3, TNFSF15, YBX1, ZNF827, GLMP, GNRH1, LSM14B, WDFY2, TRPV1, PTGS1, PRB3, BMPR2, S100A8, SELENOT, PRDX6, RHD,
SLC17A5, PHB1, TNFSF13B, HRG, KRT23, DGKH, SIRT3, IFIT3, GPANK1, HLA-G, TNFRSF11B, OAS1, ATP11A, PDE5A, TROAP, CANX, HLCS, PCK2, TUBGCP4, TAF1, LPCAT2, MME, CXCL2, LSS, CENPF,
RUNX3, THEM5, PSME3, BECN1, NBPF1, SLC12A1, XIAP, GP1BA, GPLD1, CAMP, WDR11, CCL22, MB, CHIT1, CTH, SP6, CMA1, ADARB1, WT1, RALA, TADA1, IL1R1, RTCA, IGF2R, EBAG9,
ICAM3, ALOX5, PXDNL, CYP2C8, PF4, CRH, GGT6, MLH1, RSAD2, C5AR1, ARL6IP5, SLC4A4, ABLIM3, CCDC158, GBA1, XPNPEP1, CYP2A13, ASCL4, INHBC, NFIC, MDM2, COX5A, MCM2, PC, NFIX,
RDX, FOXO1, THAP3, TMT1B, ZNF135, MICAL3, FOXA3, TLR8, CCL21, BMP7, SLC6A4, COL14A1, LHX2, DENND1B, ADCY2, HPGDS, APCS, CLDN4, CDK4, TMED10, TRIM14, PTGIS, EDEM1, SHB, TGFB2,
TIMP3, CDC50B, FUT4, HGS, HDC, MAPK9, NOVA2, MAPK14, TDH, CHAC1, TNFRSF4, ABCA1, SLC28A3, PIGR, FKBP2, NOSIP, MPI, MIR222, CHI3L1, MARK2, STK10, UTP3, IL21R, HHAT, PNLIPRP1,
DMBT1, BBS2, ERP29, FCGBP, ADD3, EFS, RIMBP2, SBDS, RBMY1A1, GPR35, ATP8B4, ALDOC, DAGLB, HPCA, MST1, TJP3, CIC, GRP, BLOC1S3, GRAP, FGD5, MARCHF6, LPCAT1, TPGS2, RFX6,
CHD1L, SLC35B4, NASP, CD101, PDZD2, SEC23B, AP1S1, TNFRSF25, ATP8A1, SPATA20, PAAF1, LOXL2, SLC22A6, TREM1, ATP11C, MUC4, FSCN1, ENTPD3, CPLX3, PHF20, ATP8A2, KRT81, SQOR, EXOC7, CARD10,
CTRB1, NT5C3A, AKR7A3, SLC22A4, PENK, CHRM3, NOSTRIN, TARP, F11, TTC39A, REG1B, ESR2, RPL5, CDX1, KIAA0586, TIMM13, KYAT1, BIN2, DCLK1, PAPSS2, DPF2, SLC6A20, SRPK3, ALDOA, SIK3,
MLC1, UBA5, XYLT2, KCNIP4, UBA6, IL12B, KIF12, RAI14, MIR1273D, RCOR3, PPARGC1B, TSPAN4, ALDH1B1, NT5C, ELF3, UMOD, ATP5PF, RFNG, IL1RAP, SNN, HFM1, MIRLET7A3, SLC26A6, UFC1, CENPC,
TFF1, CALCOCO2, ADAD1, CFAP74, NKIRAS2, PEX14, IRAK1BP1, MNT, SIGMAR1, IL10RA, C4B, DUSP8, ALG8, UST, ZNF708, ZNF138, RBPJ, ZBTB35, DLL3, MAN1A1, ACAP3, MESP2, GPC1, DSTN, MCRIP2,
SSR4, PCNT, HEY2, VPS33A, TNFRSF6B, PAOX, COL4A1, DLG5, MSR1, MCF2L, AANAT, SLCO3A1, AK7, CAPN7, DUT, GEN1, COASY, LIN37, ECHDC2, FHL1, MFNG, PLXNB3, HVCN1, USF2, CENPQ,
AZU1, ASPRV1, MAP9, ZNF132, STX3, PAX1, ERAL1, IGLV1-47, EHMT1, LDOC1, ADAM17, KIFC3, HLA-DRB3, ZNF133, TNFRSF12A, NCAN, REG1A, MMEL1, RAP2A, MBD4, OLFML3, HNRNPH3, CENPT, MUC17, GPC6,
MMP15, FBXO8, SIGLEC1, SUOX, CCBE1, DLST, PTER, CD93, LRBA, SLC22A5, HMOX2, ELSPBP1, DAPK1, RNF34, MICB, SERAC1, ZNF143, PLOD1, MATK, NOX3, PLCB4, NDUFB7, PEX3, FCN2, URGCP,
ABCC11, LIFR, SLC25A51, SELENOH, LEMD3, CTDSP2, CCL19, NSMF, POFUT1, POLR2L, PPFIBP2, MIXL1, ID4, TPTE2, CCS, BTLA, PRDM2, VAT1L, NOTCH3, NTHL1, USH2A, ALG1L1P, TMEM82, TFF3, CYP20A1,
NELFA, LFNG, STPG1, SULT1C4, WNT2B, TICAM1, BANF1, TCF4, UTS2R, NOTCH4, LRRC32, SGTA, MCM3, API5, MAGEC2, ADH5, NUDT1, TPO, ZMIZ1, PRKG1, ZNF148, SIGLEC10, UFM1, FBLN2, MDFI,
DCTN4, PDX1, NFKB1, PNLIP, CGA, CYP21A2, PEG10, LTBR, ITPR1, GAN, HSD11B2, NR3C2, SRSF4, FKBP4, ZNF80, BMP2, ANXA3, COPA, CHRM2, CDH5, NPPB, ALG10, PNOC, MKNK1, DSC2,
MPG, IL18BP, PTPRC, SLC31A1, RAET1E, RBMS1, GLUD2, AQP9, TESMIN, HLX, PEX5, MT1A, COL3A1, SMOX, LSM1, SARDH, NAA50, RYBP, ASMT, THOP1, SLC33A1, PKD1P6, ARHGEF12, LRP5, ATP4B,
TRPM5, ANKS1B, PLCB1, CLEC9A, SMARCA1, DCP2, DSC3, SULT1A3, ZBTB2, PPAN, KITLG, AFDN, SLC26A3, KRT14, GCOM1, MNX1, IL3RA, IGHV3-9, TAP1, GOLGA5, FAF1, MARCHF1, ACSM1, PDK4, FADS1,
DAO, SOX13, MYO5B, PRKAG2, PPP2R2A, GPR176, HOXA1, PRKRA, SLC4A3, SC5D, ANXA7, ZPBP2, KLHL12, RHOC, ATP2C2, GJA4, TAS1R3, CLPX, TDP2, NAGS, MIR214, NAGK, PKD1, GSDMB, TGFBI,
DNM2, BTBD7, IDI1, GNAI3, VWCE, BCL2L11, RPL30, TPR, NDRG3, NSDHL, DNM1, TIE1, SIX2, TNRC6A, PPP2R2B, PRSS3, TECR, COL2A1, PSMC3, SLC2A1, LRRC3B, ITPR2, SEMG1, TCF12, ATP13A2,
BICD1, TSC22D3, PSCA, SPARC, RCE1, SMPD3, MSI1, LIN9, MLANA, SSBP1, RRAS, VRK2, XPR1, CHGB, MTF1, ALDH1L1, FOXA2, PTDSS1, FOXD3, IKZF3, SLC25A16, MMP12, MDK, MKKS, NOBOX,
ZFPM2, POU2AF1, BCL2L2, RO60, HTATIP2, RPS20, DDR1, MIR346, MMP23B, MAPK10, CLEC3B, PEX2, ANGPTL7, GFUS, SIM2, FN3K, ARMC10, RHCE, ITPR3, PTPRF, VTCN1, IPO13, MRPS15, TNFRSF9, KLHL7,
LSM10, TRAPPC9, PDPN, TAF1A, IFNA5, PANK2, SRI, NEUROG3, CWF19L1, NAGPA, RNF25, CLEC16A, SULT1A4, ITGB2, PDGFRB, MFAP4, H1-10, HEY1, CDH4, PEG3, TANK, GAK, TTC34, THRSP, DEPDC5,
TP53I11, CEP57, GYPC, HMGB2, AIG1, G3BP1, SART1, FBN1, DLL4, ST6GAL2, PRKCZ, FOXF1, GOLIM4, PLP2, ENTPD1, CYP4A11, PAK2, ESPN, BTD, CCDC27, PTPRB, ZKSCAN7, SPINK5, RAE1, PDXP,
BIN3, GBP2, ATG16L1, STAM, CCRL2, PTP4A1, BLTP1, TMBIM6, TRAP1, NKX2-3, EYA4, JAG2, FCRLB, DCLK3, FOXM1, AURKAIP1, GNG10, CES2, GABRD, TRIM22, CELA2A, KIR2DS4, KIR2DL2, SCN2A, MUC3A,
MIR22, SLC4A1, PSMA2, SMTN, PTAFR, SLC67A1, SYVN1, BCO1, VPS13D, NEIL1, PPCS, TBL3, AFM, UACA, TNFAIP6, GABRA2, MVB12A, CDC26, MIR9-1HG, JAK3, AQR, PMAIP1, CLIC2, ATP2A3, SCN5A,
MT1X, UBXN1, AKR1B10, TBX1, CRAT, CENPH, MICOS13, MCOLN1, MOV10, TRIP12, TFAM, OPCML, MTX1, CAV3, AKAP7, EPHA7, INF2, PTGER3, NF1, DYNC1H1, PCTP, DYNLL1, FBXO2, CARM1, PPP1R14A,
HOXB4, IFNGR2, PBLD, SHF, MAP3K15, FKBP11, GNPTAB, TNPO2, IFT81, BACH1, SP3, RLN3, POLB, LPIN1, AP1M2, CCL14, RAMP3, INCENP, SAMD3, NUP54, CBLB, ADCY8, NDUFA8, RANGAP1, CAMK2A,
MFN1, C3AR1, PAM, PDE4B, ANXA1, CXCL6, ADSS2, IL1R2, AP1B1, GDF9, PTPN22, NBEAL2, CHPF, SOX17, RIT1, KL, ARHGEF16, HOXC6, IL2RB, FCRL4, PRSS21, NINJ1, ARHGEF7, RAP1A, SEMA6C,
INVS, WNT1, NOX5, ALDH3A2, SLC23A2, CACNA2D2, IGDCC4, CETP, STEAP3, GCFC2, CD96, DVL2, PDZK1, DNAJC15, IDH1, SPART, SGO1, IL12RB1, CLPP, EPN3, NEU4, GRB7, NTM, PIN4, ZBTB48,
MFN2, SPRY2, SQSTM1, AP2M1, SERPINA11, NLRP6, GLUD1, PARD6G, SLC25A11, HMGA1, ZC3H12D, MANBA, TMPRSS15, SNRNP27, CCL8, ANXA6, ATP1A3, SLC25A10, GNAS, TSG101, POLDIP3, SFRP4, TBXA2R, LST1, KCNN4,
C1S, PRAMEF12, SOX9, CUL3, SYNM, SH2D3C, UPP1, SQLE, PXN, KIR3DL1, REG3A, CCL1, RNASE2, P2RX2, THEM4, AMFR, FAM3D, SIAE, SLIT2, TOB1, DHCR24, MMD2, TFF2, GABRG2, SSB,
ACSM3, H1-5, CBLIF, ZBTB7B, VRK1, GFM1, HCAR1, GCSH, B4GALT6, TYRO3, NAA38, PLD2, CHD1, CBX3, RIPK4, PMF1, SH3BP2, ACTA2, TP53INP1, SPG7, XPO4, MIR137, TPI1, NEU2, FAM3B,
PI4KA, CDK11A, PGD, CPAP, ACLY, SPTA1, TMEM59, CARS1, BCL2A1, KLRC3, PHKG1, LAMC2, OTOA, NOX4, PTPRH, CSH1, MGAT5, TPM1, LYVE1, AREG, IL27, IP6K2, ARL5A, S100A10, ELOVL2,
LIG1, PDLIM5, TYR, MMP8, SMPD2, ARRB2, IFI44L, MGMT, APOA4, VKORC1, ACP2, LTBP3, THAP1, PGK1, LRG1, HADH, SYNCRIP, IGLV3-10, DHX36, RAMP2, PPP1R3B, LZTS1, ENPP3, PAH, PIAS3,
BMP4, RAMP1, ISL2, FBXO7, CDC6, CSH2, IGHV3-30, CYP2R1, COMT, RPS27, CHMP2A, PCBP2, GLRX

Set: hepatobiliary disease
A gastrointestinal system disease that is located_in the liver and/or biliary tract. (Human Disease Ontology, DOID_3118)
